# molecules

Organism: Homo sapiens
Source: Harmonizome dataset GeneRIF Biological Term Annotations
Set type: biological term
Association: gene-biological term associations from literature-supported statements describing functions of genes
Measurement: association by literature curation

Genes (933):
PLAUR, IFNA1, PTPRC, YWHAG, PDYN, SELP, SH2D1A, PTCH1, MYO6, IRF2BP1, TARDBP, MIR9-1, TPO, RHO, SH3BP2, BTLA, TPM2, PTRH2, XRCC6, FOXP3, ESR1, LYVE1, MET, CD226, POMC,
PGAM5, PINK1, CD300E, CDH2, EDN1, B2M, PLCB4, PAX6, CTNNAL1, CD1B, PXN, TRPM8, CXCR5, CAV1, SPI1, ITLN1, TXN, CCND3, SMAD7, BTN3A1, TNFRSF6B, ITGAL, KCNN4, EIF4A1, NGF,
ITGB3, DTNA, INPP5D, MAPK14, EPCAM, DYSF, TNC, CRYAB, NR3C1, SPP1, CTLA4, TYMP, TRA, AKAP13, HRH1, EPOR, APOBEC3G, BAX, SCARB1, NCOR1, ELK1, CIITA, HLA-DQA1, MUSK, PDPN,
LILRA3, RPS6, TSPAN32, IRX5, NLRC4, SMO, CD24, CD99, BCHE, KDM5A, TPD52, IGF1R, BMPR1B, GUCY1A1, ILK, STAT1, CD9, EFNB2, IGSF8, CD22, EGR2, CA9, WT1, HSPD1, TP53,
EEF2K, CD247, SDC1, NPPB, TMPO, CD36, GRIA4, LAMP1, KLK3, TKT, IL6, TIMP1, LAT, GZMA, FADS2, HLA-DMB, HFE, PTX3, CUL5, VTN, CD8A, HLA-B, ADAP1, TTR, TNFSF13B,
SEMA7A, ACKR1, HMGB1, OPRM1, ETV5, MICA, NCF1, IL10, COL4A1, PTEN, ICAM3, NEWENTRY, CASP9, BMPR1A, RAPGEF3, MGAM, CD244, TNF, DTX3, OLR1, METAP1, RASA1, ADRB2, FLOT1, VCAM1,
TOP2A, PLXNC1, NEDD9, VCAN, CXCR4, BRD4, TXNIP, CLTCL1, CALCOCO2, DYNC1H1, CDH1, SELL, RUNX2, ARF6, ACTB, YWHAQ, CRH, IL1B, SCGB1A1, TAPBP, CA1, CD276, ST6GALNAC2, PPARG, SLC7A3,
CETN2, ZNF746, STAT5A, NOX4, FGF2, ITGB1, FLT1, RPS6KA1, DEFB4A, ADAM17, FGFR1, SERPINB3, ANGPTL3, DEFB103B, PAPPA, SRC, INSR, EP300, MCAM, PDIA3, GLS, PECAM1, IL2RG, HBG2, NHERF2,
LILRB2, PLEC, PSEN1, SAA1, MUC4, ACAP1, SLAMF6, TMSB4X, GSK3B, SIRT3, IFITM1, ANPEP, MYC, CD37, SAT1, GAD2, DAPP1, TAP1, CREB1, APLP2, PKP2, RHOA, RFX5, MS4A2, CD300LB,
MMP14, TNFSF11, VIP, ABCA1, ADAMTS1, HPSE, VDAC1, PLAU, MAP2K6, BCL2L1, CYP1B1, MST1, NDUFA13, WAS, PRNP, ABCC2, BDNF, CAPN2, IKBKB, HVCN1, CGA, PRKCA, PF4, MAPK1, YWHAE,
CD40LG, PRODH, BRD7, TRAF6, MIR34A, TENM4, GP6, CELSR3, KIR2DS1, CD19, GJD4, SPTBN1, IFIT1, FGB, TNFSF13, CENPA, FOLR1, BRCA1, CD38, CYP2B6, ERBB2, ADAM10, RPS3, ANGPTL4, ICOS,
MMP3, KLF2, KRT23, IL1A, HAVCR1, SOCS1, MYD88, HIF1A, CSNK2A1, MIR15B, STAU1, MUC1, ERG, MPDZ, BCR, CD200, IDO1, EGR1, RPE, CD274, ERBB4, CEACAM1, BRD3, PTPN6, PATJ,
ADIPOQ, PDCD1, TMOD1, RPS6KB1, ARFIP2, PDGFRB, FGF1, KIR2DS2, ANXA2, STAT3, COL2A1, TRPA1, POLG2, GJA4, CCL5, CX3CL1, MASP1, IHH, PER2, ITGA6, ACTN4, XRCC4, CD27, MECP2, XIAP,
PSMB8, SOD1, CAND1, FPR2, SIRT1, SOCS3, LAPTM4B, PIK3CA, SPHKAP, PALLD, IDE, GZMB, GNAI3, SIRT6, CD86, SPINT1, IRF2BP2, HLA-DRB3, TERT, GHRL, GPC3, CTSB, AOC3, HMBS, TRPM7,
TULP1, KDR, SPN, RIGI, RETN, THY1, FCER2, STAT2, FDPS, CYP3A4, RAD54L, VWF, C1QA, LGALS3BP, SULT1A1, CLDN4, NOTCH2, CD80, GCK, HSPB6, HLA-DPB1, NOD2, CREG2, CLEC6A, TNFAIP3,
CDC20, IQGAP1, APPL1, MR1, SPTAN1, EFNB1, IL10RA, ITGAE, AZU1, NCOR2, HLA-DQB1, BMI1, LILRB1, PSMD4, ING4, HLA-C, SF1, RABAC1, FBN1, RAC1, ERAP1, TLR8, ABCE1, FOXO1, LNPEP,
VTCN1, RIOX1, SELE, PIK3CG, SOD3, ATP4B, KITLG, RUNX1, FN1, ITGAX, XRCC5, TNFRSF9, KHDRBS1, SLC1A3, TSPAN7, IGHE, KCNA2, NPHS1, BLK, TERF1, ANGPTL2, RPL29, TWIST1, MALT1, IRF7,
IL2RB, MAPT, FLOT2, SDC2, TUT1, EBAG9, FCGRT, ALPG, NUP107, FAS, PTPRT, ACVR1B, GLO1, NOS3, FCN1, TNFRSF19, OSCAR, FST, IRAK3, PROC, C3, CD300LF, MTOR, CD47, GLYATL2,
CDC42, PIP, TNFRSF10B, MMP2, S100A8, TNFAIP6, ITGAV, BCL11A, AKAP12, CD1E, CASP1, JAK3, S100A4, CLDN5, MTTP, TERC, PRPS1, LCP2, SOX18, FCRL2, ALB, CDKN1A, TERF2, PPL, ATF4,
TLR3, SPA17, CRYBA2, SHH, ABI1, GAB1, ATF2, IL2RA, EIF2AK2, TSLP, CD4, LBP, SEMA3C, AKR1C2, TSHR, FCRL4, PDZK1, PDE5A, PSAP, SCTR, DEFB1, FCGR3A, RAET1E, GIT2, TLR2,
CD44, GABRA4, ERBB3, CRHR2, SLAMF1, HNP1, FASLG, THBS1, MSTN, IRAK1, ADRA2B, CNP, SMAD1, C1QBP, ITGB2, HAVCR2, GDF15, NGFR, HLA-G, RUSC2, CDH5, AR, NPY, HLA-DRB1, APOE,
DDIT3, TRPM6, CLCN2, FYN, POLR2F, MRE11, BUB1B, BACE1, ABCC1, LHX2, KLC1, CNTN2, FLT4, CCL2, STING1, HTT, PTHLH, ORAI1, H2AX, FCRL3, BMPR2, KRAS, EPHA2, AKT1, HES1,
TUB, COL1A1, CD2, STUB1, CA2, PON3, TP53I11, PTPN11, CCR5, HOXB4, DUSP1, SYK, PACSIN1, CXCL8, GOLGA3, HSP90AA1, CXCL12, C19orf33, ATP2B1, NCK1, SARM1, SNCA, EPHB4, CASP8, CIB1,
ATM, PDC, ADAM9, RHD, PTGS1, KLF6, PCSK9, ZFYVE28, TICAM2, MICAL1, SON, PRDX5, KIT, APOBEC3C, MDM2, CLEC1B, SLPI, ADORA2A, KRT10, MAPK3, PTMA, KCNA3, SFTPC, EGFR, OPRD1,
L1CAM, GJA1, KIR2DL3, MIR125B1, ICAM2, COL3A1, HMOX1, TLR7, KLRK1, GHSR, CCL20, KLF17, NF1, VCL, NCALD, MIR150, DDX6, FLT3, PCSK1N, CD28, PAGE4, CNTNAP4, MIR149, TIMP2, ARHGEF7,
SPRY1, AKR1B1, APEX1, ATP12A, NOS2, SRA1, JUN, DSP, FCRL1, MAP1A, CFTR, CD14, CA12, ARHGAP45, NTM, HSPA5, BCAP31, TACR1, TGFB1, NR2C2, TAP2, TRIB3, RASSF1, KIR2DS4, HCRT,
IL12B, SIGLEC9, TNFSF4, RAD51, ATF1, LYN, ABCC3, CRP, TNFRSF8, PON2, MLANA, HSPB1, NEU3, CXCL14, GLRX2, HRAS, E2F3, HAMP, CXCL2, TBK1, RFXAP, PRDM1, GJB2, S100A9, CEACAM5,
PDGFRA, STIM1, SELPLG, LIF, INS, NCAM1, HP, CEACAM8, LGALS1, AMFR, HLA-A, CD300LD, LDLR, ABL1, TWNK, RET, NFE2L2, DEFA1, ICAM1, SERPINE1, CCR7, IL22, MMP8, SLC3A1, GP1BA,
EFNA2, IL18, BBC3, TNFSF14, RAD50, VCP, VEGFA, TNFRSF1B, TIMD4, MAGEA1, FOXO3, NTRK1, SHOX, TG, PTGS2, TJP1, IRF3, CHMP2B, NOD1, SOX2, RBP4, GPR4, ALAD, TNFRSF1A, MCL1,
POR, CD81, MYH10, IL2, BANK1, HLA-DMA, IFT57, SQSTM1, SLC6A4, HSPA4, ABCC4, CD1A, IL12A, PRF1, F2R, SOS1, BCO1, CLDN1, BTK, CAVIN3, F5, GJD2, CD40, CD34, RNASEL,
ACKR2, FCMR, TANK, APP, TNFSF9, CXCR2, GSK3A, ALPI, EIF4E, CSF1, LTF, MTHFR, LEP, MBNL1, SMAD4, FBN2, GOLM1, ITGA4, MMP7, PTPRE, CGB5, CXCL1, DLD, PSMC5, PDCD1LG2,
PON1, HLA-E, CTNND2, VEGFC, CD151, ITGA5, LILRA2, ISG15, CXADR, EHD1, MERTK, IL15, IGF1, CAT, PML, RHOB, F2, F2RL1, JAG1, ACAN, TCL1A, IL6ST, GGT1, PTPN1, BMP2,
BCL10, LY96, ARL1, NPM1, HLA-DRB4, PREX1, LGALS3, CNKSR1, COL10A1, CD69, HGF, BCL2, BRCA2, CDKN2A, PRKDC, TNFRSF11B, ERP44, PARN, SRGN, TGM2, FADS1, CLEC5A, TLR1, SETD7, NR5A2,
ENG, FKBP5, NFATC2, CALR, PRKCE, MMP13, HMOX2, LILRB3, PDCL2, CLDN7, PLOD3, UBC, CTNNB1, KIR2DL1, LCN1, MAP3K5, PTGDR2, CANX, EIF4G1, APLN, IL4, NES, NBN, SCRIB, SLC9A1,
F9, SCARB2, ALCAM, ADRA1D, ITGAM, WNT5A, LYZ, CD1D, SLIT2, IFNG, APOA1, MICB, NEUROD1, DCTN2, COL1A2, NOTCH1, CFLAR, CKB, NANOG, LIG1, P2RX7, CSF2, F10, CTSG, MMP1,
FCRL5, MMP9, DKC1, SRR, RAP1A, SLC4A4, MDM4, FUT7, ABCB9, MIF, MYH9, MIR503, PAEP, TLR5, KIR2DL2, TLR4, CD74, PRKCQ, NR4A1, TRPM2, ELAC2, F3, IL6R, RAD52, NHEJ1,
CLSPN, FSTL3, NFKB1, CCN2, PLEKHB1, PDE9A, PLG, KMT2A, ABCA7, IKBKE, RUNX1T1, CD200R1, CEACAM6, SULT1A3, SMAD5, TRB, PCBP2, PIM2, CYGB, IL27, SFTPA1, XPC, MECOM, ADGRB3, GUCY2D,
TRIM21, CD1C, DEFA5, PRKD1, PRKCD, FKBP14, SEMG1, ANXA6
